# COPII vesicle coat assembly

Organism: Drosophila melanogaster
Source: Gene Ontology annotations
Aspect: biological process
Evidence codes: IMP mutant phenotype; ISS sequence or structural similarity

The addition of COPII proteins and adaptor proteins to ER membranes during the formation of transport vesicles, forming a vesicle coat.

Genes annotated directly (3):
- Sar1 (Secretion-associated Ras-related 1): involved in, IMP PMID:18614796
- Sec16 (Secretory 16): involved in, IMP PMID:18614796
- Sec23 (Secretory 23): involved in, ISS

Identifier: GO:0048208
Synonyms: COPII coating of ER-derived vesicle; COPII vesicle coat formation; COPII vesicle coating
Parent terms: is a vesicle coat assembly; is a protein-containing complex assembly; part of COPII-coated vesicle budding
